GO term: geranylgeranyl diphosphate synthase activity
Species: Saccharomyces cerevisiae S288C
Database: Gene Ontology annotations
Description: Catalysis of the reaction: (2E,6E)-farnesyl diphosphate + isopentenyl diphosphate = (2E,6E,10E)-geranylgeranyl diphosphate + diphosphate.
Identifier: GO:0004311
Synonyms: farnesyltranstransferase activity; geranylgeranyl pyrophosphate synthase activity; geranylgeranyl pyrophosphate synthetase activity; geranylgeranyl-diphosphate synthase activity; geranylgeranyl-PP synthetase activity
Parent terms: is a prenyl diphosphate synthase activity
Aspect: molecular function
Evidence codes: IBA biological aspect of ancestor; IDA direct assay; IEA electronic annotation; RCA reviewed computational analysis

Genes annotated directly (1):
- BTS1 (farnesyltranstransferase): enables, IDA PMID:23493556; IDA PMID:7665600; IEA; IBA; 2 more
